# giant fiber neuron

Organism: Drosophila melanogaster
Source: Alliance of Genome Resources curated wild-type expression

Large adult descending neuron that controls jump escape behavior (Thomas and Wyman, 1984).There is one of these cells per hemisphere (Koto et al., 1981; Namiki et al., 2018; Sturner et al., 2025) and its large cell body is located posterior to the lower protocerebrum (Koto et al., 1981). It can be identified by its large descending axon (Power, 1948), which is several times larger than any other axon in the cervical connective (Koto et al., 1981). It enters the cervical connective via the posterior cerebro-cervical fascicle (Ito et al., 2014) and descends on the ipsilateral side (Koto et al., 1981; Namiki et al., 2018), in the dorsal cervical fasciculus (Power, 1948). In the brain, it has dendritic arborization in the ipsilateral zones A and B of the antennal mechanosensory and motor center (Kamikouchi et al., 2009; Matsuo et al., 2016), where it receives substantial input from zone A and B Johnston organ neurons (Kim et al., 2020). It also arborizes in the posterior ventrolateral protocerebrum and gorget (Matsuo et al., 2016; Namiki et al., 2018). It enters the VNC near the dorsal midline and extends posteroventrally to the mesothoracic neuromere, where it turns ventrolaterally, and ends abruptly without branching (Koto et al., 1981). In the mesothoracic neuromere, it forms electrical synapses with downstream motor and premotor neurons at the inframedial bridge, where the two giant fiber neurons connect across the midline, and at the axonal lateral bend (King and Wyman, 1980; Allen et al., 1998; Kennedy and Broadie, 2018). It is a primary neuron (Allen et al., 1998; Dorkenwald et al., 2024; Schlegel et al., 2024).

Genes expressed here (6):
- CG44774 (uncharacterized protein): (adult stage, in situ reporter) PMID:26762251
- ken (ken and barbie): (adult stage, in situ reporter) PMID:16879616
- NaCP60E (Na channel protein 60E): (adult stage, immunohistochemistry) PMID:12488978
- shot (short stop): (pharate adult stage P11(i), in situ reporter) PMID:9699913; (pharate adult stage P11(ii), in situ reporter); 54 more
- shakB (shaking B): (adult stage, RNA in situ) PMID:8500183; (adult stage, immunohistochemistry) PMID:9987990; 1 more
- Tdc2 (Tyrosine decarboxylase 2): (adult stage, in situ reporter) PMID:26762251

Identifier: FBbt:00004020
Synonyms: AMMC projection neuron, Giant Fiber; aPN(GF); cervical giant fiber neuron; CGF; descending neuron of the posterior brain DNp01; DNlt002
Parent terms: is a supraesophageal ganglion neuron; is a adult subesophageal sensory interneuron; is a descending neuron of the posterior brain; is a primary interneuron; is a auditory system neuron
